Organism: Homo sapiens
Source: Enrichr library GlyGen Glycosylated Proteins 2022
Set type: proteins carrying a glycan
Resource: https://www.glygen.org/

Genes (10):
CLU, CP, HP, KIF5B, LGALS3BP, LTF, PIGR, SERPINA1, SERPINA3, TF

Gene set: G77459ND
